# ZNF557 (zinc finger protein 557)

Organism: Homo sapiens
Source: ChEA3 tissue library, heart
Content: genes co-expressed with the factor in samples of this tissue

Co-expressed genes (300):
ZNF426, ZNF236, ZNF451, ZNF780A, NOL9, ZNF460, ATAD2B, PIK3C3, MCM9, SPICE1, UTP20, BIRC6, POMK, SLC60A2, ZNF101, MPHOSPH9, CENPC, SENP5, ZFP82, ZNF430, RAPGEF6, RUFY2, ANGEL2, CEP350, ZNF782,
MRPL42, BLTP3B, ZNF562, ZNF644, ZNF268, ZNF250, ARID2, SCAF8, ZBED6, TBC1D31, ZNF407, CEP192, ZNF85, TBC1D32, NUP155, WDFY3, SMAD2, ZNF714, BDP1, ERCC6L2, ZRANB3, B3GALNT2, ZNF234, UBR5, PDS5B,
DCLRE1C, GDAP2, QSER1, CDKAL1, ZNF623, ZNF805, RTTN, NCBP1, SETD2, CSPP1, ZFP14, LIN54, CNTLN, ANKAR, MYO9A, ZNF708, TRAPPC2, ZNF510, RLF, SETX, ZNF551, PAXIP1, HELB, MSH3, HSPD1P11,
ANKRD17, PHLPP2, ZNF788P, ZKSCAN3, CYB5R5, HACE1, DENND4C, SLC35D1, MEIOC, PLCB1, ZNF543, CNTRL, LEMD3, VCPIP1, TAF2, MBD5, ZNF660, KIN, CHD6, XRCC2, CEP43, ZNF431, ZNF621, ZNF445, TLK2,
MLH3, MAP3K4, DNAJC16, MAPKAPK5, ZNF418, RP11-176H8.1, TUT4, WDR36, SYNRG, LRP6, MED17, NIPBL, SRFBP1, ATM, RAD54L2, RBL1, ZNF141, AGO3, ZNF254, MAP3K2, TTC21B, GPALPP1, MAGI3, SRD5A1, GON4L,
GEMIN5, STAG1, RP11-449H3.3, NRIP1, ZBTB8B, IKZF2, AKAP5, USP45, LIN7C, LTN1, MCM8, REST, LATS1, RSBN1, METTL25, POFUT3, RBM26, TMTC3, MDM4, PUS7L, OXNAD1, ZFYVE26, EFHC1, SLX4IP, ZNF124,
RBBP5, RANBP17, MKLN1, ZNF678, ATP6V0A2, ZNF35, DNAJB7, KIAA0825, CEP290, TNKS, ICE2, JMJD1C, CHD8, SACS, RNFT2, ZNF7, CEP89, HNRNPA1P54, DYNC2H1, ZNF587, ZMYM1, PYGO1, APAF1, PACRGL, CENPI,
ZNF726, FRRS1, PRDM15, BMPR1A, FARP2, EXOSC6, ARFGEF1, PARP11, AL023806.1, TMEM33, ZNF568, S100PBP, ECD, TCEANC2, CDK13, RP11-474L11.5, INVS, FAM227A, OTULIN, NPAT, GS1-124K5.2, BTBD7, HAUS6, TPP2, SPATA6L,
NBAS, ZNF483, ZKSCAN5, REV3L, RANBP2, ZMYM4, TASOR, EPC1, SMC6, KLRD1, MACF1, ZNF107, RNGTT, AKR7L, ZNF527, MED13, ZBTB8A, BLTP1, ZNF737, CEP295, CAMSAP2, MAN1A2, CHAF1B, DDX6, GTF3C3,
UBN2, CCDC30, TULP4, CCDC88A, CSNK1G3, MAGEB10, GPATCH2, INTS2, ZNF772, MTRFR, GPATCH2L, NUP58, SMG1P3, CEP152, PGBD2, KDM5A, USP8, MTPAP, STK3, ZNF548, TRAPPC8, UMPS, EMSY, PDE6A, ZNF518B,
CTCFL, U2SURP, TMTC2, ZSCAN25, CHD9, ZSCAN20, CCDC122, GABPB1, SLC12A2, APC, ZNF490, ZDBF2, RPGRIP1L, ZNF43, GEN1, MED23, ZGRF1, ZNF207, ZNF595, ESCO2, SPEF2, RAD51B, HTT, TPR, ZNF3,
AKR1B15, KMT2A, ZNF776, UGT1A1, KATNAL2, ATR, PCDHA4, USP34, ZNF519, ZFX, MYCBP2, PUS10, ZNF552, PWWP2A, CHRM5, AHCTF1, ZNF462, SOX5, EBLN2, TNRC6B, TP53BP1, UTRN, UBA6, CHD2, DICER1
